# negative regulation of pyruvate decarboxylation to acetyl-CoA

Organism: Bos taurus
Source: Gene Ontology annotations
Aspect: biological process
Evidence codes: IEA electronic annotation; IMP mutant phenotype; ISS sequence or structural similarity

Any process that stops, prevents or reduces the frequency, rate or extent of the chemical reactions and pathways resulting in the formation of acetyl-CoA from pyruvate. In most organisms, this pathway links glycolysis to the TCA cycle, by a series of three reactions carried out by a multisubunit complex called the 'pyruvate dehydrogenase complex', even though pyruvate dehydrogenase activity describes only one of those reactions.

Genes annotated directly (3):
- PGK1 (phosphoglycerate kinase 1): involved in, IEA
- SIRT4 (sirtuin 4): involved in, ISS
- MAPK1 (mitogen-activated protein kinase 1): involved in, IMP PMID:26942675

Identifier: GO:0160218
Synonyms: negative regulation of acetyl-CoA biosynthetic process from pyruvate
Parent terms: is a regulation of pyruvate decarboxylation to acetyl-CoA; is a negative regulation of acetyl-CoA biosynthesis
Regulates: negatively regulates pyruvate decarboxylation to acetyl-CoA
